GBX2 (gastrulation brain homeobox 2)
Homo sapiens, ChEA3 tissue library, pancreas

Content: genes co-expressed with the factor in samples of this tissue

Co-expressed genes (300):
DLX2 WDR75 ERCC6L CENPI DLX1 RASSF8 MELK ECT2 RP11-381E24.4 CDC7 NDC80 MSH2 CABYR SGO2 SPDL1 TRIP13 INTS13 CYP4F22 ANLN FBXO5 DEPDC1 RP1-302G2.5 NUP155 CCT6A ESX1
RP11-145E5.5 C12orf56 BUB1 ARHGAP29 TYMS NPM1 RBM24 CDCA7 CRYAA PRR35 RGS20 DUXAP8 ZIC5 CCT4 CHORDC1 SLC35F2 TEX15 TPX2 LRPPRC PCOLCE2 BUB1B KIF23 UTP14A AIFM1 PRAME
CIP2A KIF4A TTK RUMY4 NOC3L RAD54B LLNLR-304A6.2 DKC1 PPAT SHCBP1 ARHGAP11A BNIP3P11 ZNHIT6 VIM CYB5B PLK4 IFNL1 BIRC5 SBK3 LRFN1 EPB41L2 PRMT3 DDIAS ETV5 NDC1
PRRT4 FOXO1B RPSAP65 HMMR IFNL2 FAM81A SPAG5 ARMC12 RUMY1 ZWILCH UPK1A RPF2 RUVBL1 NSUN2 UTP18 GNG13 CHEK1 KIF11 OSR2 RUMY2 POLR1E RP11-360O19.1 SUPT5H MYBL1 TOPBP1
HASPIN LIN9 PARPBP DDX43 USP39 NEK2 NEMP1 ULK4P1 PNPT1 RET RP13-685P2.7 DTL SCML2 RP11-126O22.1 RP3-468K18.6 GRHPR CEP57L1 MCOLN2 SMC4 TIMM50 ZIC2 PITX3 NCAPG KPNB1 C1QL4
OIP5 H3P4 TUBB8P2 CBX3 CEP55 CCT5 KIF25 QTRT2 IFNL3 HOXB7 RP11-178C3.8 NF2 RP1-85D24.1 CCNA2 MYPN CRIM1 HJURP BUB3 GPSM2 CSTF2 HSPD1 AKT2 XPO1 DNA2 HENMT1
DLGAP5 TCP1 NOP58 RSL1D1 RP11-562I5.1 VAX1 CD109 TXNDC2 PNO1 PIMREG KNSTRN DLX4 CHEK2 RP11-55J15.2 KRR1 C5orf34 AUNIP WDR12 DLGAP1 HMX3 NUSAP1 MTFR2 PRKDC RP11-564D11.3 SLC25A1P5
ATP8B3 HYLS1 TBC1D3P1 SPMIP11 SMS PPIA KPNA2 RFC4 ADORA2B CBL ZNF239 HAT1 MND1 DBF4 FBXO17 GOLGA8H ATIC DSCC1 CKAP2 RRM2 GLO1 CNOT9 CCDC89 ALYREF RPA1
FARSB WT1 LA16C-349E11.1 KNL1 RACGAP1 ZMYM1 RP11-243J16.8 G2E3 KHSRPP1 ANP32E RNF182 FAM86JP HMX2 IPO7 SMC2 PRRX2 HOXC10 SLC4A7 PMS1 IMMT B4GALNT1 ATL2 FAM216A TBX1 KIF14
GMPS ZNF887P CTPS1 TBCE RP11-66N11.6 HERC4 SPACDR GINS1 FSD1 NCAPH KLHL4 AC013461.1 GSC2 MCM8 NACC2 MED29 DHX33 LYAR PTCD3 EIF3EP1 MRPS35 SKA1 RAD18 BRIX1 TSR1
ELMOD1 HNRNPA2B1 WDR43 CKAP2L ANAPC1 KIF2C FIGNL1 TIMM21 NAA15 STOML2 CHD5 HOXB8 NIFK RFC3 RDM1 CEND1 MAD2L1 UTP20 NUF2 CDK1 RP11-561N12.5 HAPLN3 PRIM2 PHB1 NOLC1
DKKL1 CENPA TAF4B NUP88 KCNQ5 DDX21 SSB AIMP2 EFCAB9 ACTL6A MRPL3 RFLNB BCCIP PAICS CCT3 CCNB1 CPSF3 STIL TNNT1 CCDC28A-AS1 MRPL37 HOXC12 THOC3 RRN3 NUDCD1
